Gene set: GOBP_REGULATION_OF_DIGESTIVE_SYSTEM_PROCESS
Species: Homo sapiens
Database: MSigDB 2026.2.Hs, GO biological process
Description: regulation of digestive system process
Exact source: GO:0044058

Members (34):
ABCG5 ABCG8 AQP1 CLDN15 CLDN2 CYP8B1 DCANP1 DRD2 ENPP7 EPB41 FGF10 GHRL GHSR HAMP HIP1R KCNQ1 LPCAT3 NEUROD1 NEUROG1 NMU NPSR1 NR1H3 OPRK1 OXT PPP3CA
PRAP1 PTGER3 SCT SLC22A5 SOAT2 STK39 TFF2 TIFAB WNK3
